macromolecule glycosylation
Homo sapiens, Harmonizome dataset GO Biological Process Annotations 2015

The covalent attachment of a glycosyl residue to one or more monomeric units in a polypeptide, polynucleotide, polysaccharide, or other biological macromolecule. (Gene Ontology, GO_0043413)

Link: http://amigo.geneontology.org/amigo/term/GO:0043413
Set type: biological process

Genes (282):
A4GALT, A4GNT, ABO, ADAMTS13, ADAMTS5, ADAMTS7, ADAMTSL1, ADAMTSL4, ALG1, ALG10, ALG10B, ALG11, ALG12, ALG13, ALG14, ALG1L1P, ALG2, ALG3, ALG5, ALG6, ALG8, ALG9, ARF4, ART1, ART3,
ART4, ART5, B3GALNT1, B3GALNT2, B3GALT1, B3GALT2, B3GALT4, B3GALT5, B3GALT6, B3GAT1, B3GAT2, B3GAT3, B3GLCT, B3GNT1, B3GNT2, B3GNT3, B3GNT4, B3GNT5, B3GNT6, B3GNT7, B3GNT8, B3GNT9, B4GALNT1, B4GALNT2, B4GALT1,
B4GALT2, B4GALT3, B4GALT4, B4GALT5, B4GALT6, B4GALT7, C1GALT1, C1GALT1C1, CALR, CANX, CCDC126, CFP, CMAS, COG2, COG3, COG7, CRPPA, CTSA, DAD1, DDOST, DERL3, DHDDS, DOLK, DOLPP1, DPAGT1,
DPM1, DPM2, DPM3, DPY19L1, DPY19L2, DPY19L3, DPY19L4, EDEM1, EDEM2, EDEM3, ENTPD5, EOGT, EXT1, EXT2, EXTL1, FKRP, FKTN, FUT1, FUT2, FUT3, FUT4, FUT5, FUT6, FUT7, FUT8,
FUT9, GAL3ST1, GALNT1, GALNT10, GALNT11, GALNT12, GALNT13, GALNT14, GALNT15, GALNT16, GALNT17, GALNT18, GALNT2, GALNT3, GALNT5, GALNT6, GALNT7, GALNT8, GALNT9, GALNTL5, GALNTL6, GANAB, GBGT1, GCNT1, GCNT2,
GCNT3, GCNT4, GCNT7, GFPT1, GFPT2, GLB1, GMPPA, GMPPB, GNE, GNPNAT1, GXYLT1, GXYLT2, IL17A, KCNE1, LARGE1, LARGE2, LMAN1, LMF1, LRP2, MAGT1, MAN1A1, MAN1A2, MAN1B1, MAN1C1, MAN2A1,
MAN2A2, MANEA, MCFD2, MGAT1, MGAT2, MGAT3, MGAT4A, MGAT4B, MGAT4C, MGAT5, MGAT5B, MLEC, MOGS, MPI, MUC1, MUC13, MUC15, MUC16, MUC17, MUC2, MUC20, MUC21, MUC4, MUC5B, MUC6,
MUC7, MUCL1, MVD, NAGPA, NANP, NANS, NEU1, NEU2, NEU3, NEU4, NPC1, NPL, NUS1, OAS2, OGT, OSTC, PARP1, PARP10, PARP16, PARP2, PARP3, PARP4, PDIA3, PGM3, PMM1,
PMM2, POC1B-GALNT4, POFUT1, POFUT2, POFUT3, POFUT4, POGLUT1, POMGNT1, POMGNT2, POMK, POMT1, POMT2, PREB, PRKCSH, PSEN1, RFT1, RPN1, RPN2, RXYLT1, SAR1B, SDF2, SEC13, SEC23A, SEC24A, SEC24B,
SEC24C, SEC24D, SEC31A, SERP1, SIRT1, SIRT2, SIRT3, SIRT4, SIRT5, SIRT6, SLC17A5, SLC35A1, SLC35H1, SPON1, SRD5A3, ST3GAL1, ST3GAL2, ST3GAL3, ST3GAL4, ST3GAL5, ST3GAL6, ST6GAL1, ST6GAL2, ST6GALNAC1, ST6GALNAC2,
ST6GALNAC3, ST6GALNAC4, ST6GALNAC5, ST6GALNAC6, ST8SIA1, ST8SIA2, ST8SIA3, ST8SIA4, ST8SIA5, ST8SIA6, STT3A, STT3B, SYVN1, TET1, TET2, TET3, THBS1, TIPARP, TMEM115, TMEM165, TNKS, TNKS2, TRAK1, TRAK2, TUSC3,
UAP1, UBE2G2, UBE2J1, UGGT1, UGGT2, VCP, VEGFB
